Structure: Caaapa
Species: Caenorhabditis elegans
Database: WormBase anatomy annotations
Description: embryonic cell
Identifier: WBbt:0006502
Parent terms: is a embryonic cell

Genes expressed here (5):
- elt-3 (Transcription factor elt-3): WBPaper00003515 | enriched, WBPaper00061340
- hcp-3 (Histone H3-like centromeric protein hcp-3): uncertain, WBPaper00005281
- lat-1 (Latrophilin-like protein 1): WBPaper00041503
- pal-1 (Homeobox protein pal-1): WBPaper00004499
- ten-1 (EGF-like domain-containing protein;Teneurin-1;Tox-GHH domain-containing protein): WBPaper00041503

Genes expressed here: WBPaper00040986 (6):
- lin-26 (Transcription factor lin-26)
- myrf-2 (Myelin regulatory factor homolog 2, N-terminal)
- nhr-23 (Nuclear hormone receptor family member nhr-23)
- nhr-68 (NR LBD domain-containing protein;Nuclear hormone receptor family member nhr-68)
- R144.3 (C2H2-type domain-containing protein)
- rbm-26 (C3H1-type domain-containing protein;RRM domain-containing protein)

Genes expressed here: enriched, WBPaper00061340 (299):
ZK632.4 alh-9 K01A2.5 nhr-57 ZK1307.1 lfe-2 F48F7.3 T14B4.5 rml-5 cki-2 rml-3 R05D3.9 tatn-1 cyp-13B1 Y57G11C.31 gst-19 srb-19 nlp-29 B0205.4 frpr-7 Y38H8A.1 Y9C9A.5 F46G11.6 prx-5 ptr-23
Y41D4B.6 T01D1.8 grsp-3 fah-1 W10C8.5 F45E10.2 cpin-1 sqt-3 cest-24 txt-5 haao-1 C48E7.1 hecw-1 Y102A11A.5 srlf-1 D1014.2 acsd-1 col-176 nekl-2 sqrd-1 dsl-3 C17C3.1 cpg-24 F45E1.4 aass-1
R11F4.1 mlt-8 cpg-8 ugt-61 F31C3.6 pmp-2 Y15E3A.4 F45D3.4 F41C3.2 T27D12.6 B0410.3 qdpr-1 Y110A2AL.4 cysl-2 F41E6.5 fbxa-46 C44E12.1 C26B9.3 acs-5 phdh-1 maoc-1 Y45F10B.59 hch-1 cat-4 mlt-2
mca-1 nac-1 R01H10.4 fbxa-42 C49F5.13 F15B9.8 nac-2 cht-1 T19B10.5 dpy-17 ZK669.2 H41C03.1 noah-2 col-76 gly-6 Y54E10A.17 ddx-19 ahcy-1 Y71F9B.9 hxk-1 dhp-1 dmsr-13 dpy-7 rmd-2 lrp-1
ttr-3 tdo-2 pcbd-1 col-43 gst-20 fbn-1 sru-20 T22B7.3 B0365.9 cutl-2 cyp-13B2 ZC449.2 taap-1 mtre-1 nhr-43 F37C4.4 acbp-3 txdc-12.2 idh-1 nsph-1.2 Y37E3.30 ras-2 clec-196 ttr-2 rhr-2
let-4 vab-19 sma-1 ZK550.6 cima-1 dbd-2 ZK402.3 dhs-27 F55C9.5 C31C9.7 C15A11.7 mab-21 K09G1.1 R148.5 F57B9.1 let-653 K02E10.4 nnt-1 F59C6.16 Y77E11A.23 cyp-29A4 Y22D7AL.9 rhy-1 T25B9.1 R08E5.1
nab-1 C06C3.4 acox-1.1 nlp-33 fasn-1 dcar-1 C39D10.8 dsl-6 sri-40 odc-1 ZK185.3 fkb-3 dhs-4 bus-18 F53B3.5 cyp-13A10 txdc-12.1 pmt-1 pgph-2 nhx-1 C29E4.15 nhx-3 F41E7.2 amdh-1 aco-1
argn-1 ifa-3 nhr-147 H40L08.2 gmap-1 dpy-11 cbl-1 Y47G6A.21 ugt-58 best-3 pgph-3 nhr-208 C24B5.4 nlp-31 pah-1 F58H10.1 mlt-11 col-121 pdi-2 igdb-3 ttr-18 cpg-20 VC5.2 F45D3.3 F11E6.9
D2023.1 Y62E10A.19 hpd-1 Y37A1A.2 ptr-1 F16B4.4 sams-1 Y23H5B.8 far-5 tbx-8 nhr-97 sym-1 F11E6.4 F55C9.3 gst-42 noah-1 alh-10 C35E7.10 K10D3.6 dct-6 Y55B1BL.1 dhs-28 Y58A7A.2 mlt-3 C26F1.1
clec-1 aldo-2 gpdh-2 srm-1 T04F3.1 F59D6.1 ttc-36 swm-1 C51E3.6 mfsc-1 dpy-10 pyk-2 lam-3 C27D8.3 C27D8.2 C47E12.13 cyn-6 Y54E5A.8 slc-25A29 C05C8.7 hgo-1 nhr-14 chpf-2 D1005.2 gtnt-2
cyp-34A1 far-3 ugt-60 aagr-4 nhr-178 B0393.5 tag-10 rml-4 C31H2.4 nhr-62 F46F11.7 wrt-10 gpdh-1 sre-16 lact-5 C06E7.88 dpy-2 ven-1 dhs-8 dhs-21 T09A5.4 T19C4.1 rips-1 F32H5.3 T28C6.8
lips-10 F11A5.9 F32H2.6 ins-34 dpy-3 spe-27 kynu-1 acn-1 upp-1 F37A4.4 ZK380.5 C44C1.1 pmt-2 nit-1 dpy-14 chw-1 ttr-20 Y105C5B.9 cal-5 T24C12.3 ptr-25 ceeh-1 gtnt-51 E04F6.6
